Gene list: TG(18:0/24:1(15Z)/18:4(6Z,9Z,12Z,15Z))
Species: Homo sapiens
Database: Harmonizome dataset HMDB Metabolites of Enzymes
Link: http://www.hmdb.ca/metabolites/HMDB45067
Set type: metabolite
Association: protein-metabolite associations by manual literature curation
Measurement: association by literature curation

Genes (34):
- APOA1 (apolipoprotein A1)
- APOA4 (apolipoprotein A4)
- APOA5 (apolipoprotein A5)
- APOB (apolipoprotein B)
- APOC3 (apolipoprotein C3)
- APOE (apolipoprotein E)
- CD36 (CD36 molecule (CD36 blood group))
- CEL (carboxyl ester lipase)
- CES1 (carboxylesterase 1)
- CETP (cholesteryl ester transfer protein)
- CPT1A (carnitine palmitoyltransferase 1A)
- CPT1B (carnitine palmitoyltransferase 1B)
- CPT2 (carnitine palmitoyltransferase 2)
- DGAT1 (diacylglycerol O-acyltransferase 1)
- DGAT2 (diacylglycerol O-acyltransferase 2)
- LIPA (lipase A, lysosomal acid type)
- LIPC (lipase C, hepatic type)
- LIPE (lipase E, hormone sensitive type)
- LIPF (lipase F, gastric type)
- LIPG (lipase G, endothelial type)
- LPL (lipoprotein lipase)
- MGLL (monoglyceride lipase)
- MOGAT1 (monoacylglycerol O-acyltransferase 1)
- MOGAT2 (monoacylglycerol O-acyltransferase 2)
- MOGAT3 (monoacylglycerol O-acyltransferase 3)
- MTTP (microsomal triglyceride transfer protein)
- P4HB (prolyl 4-hydroxylase subunit beta)
- PLB1 (phospholipase B1)
- PNLIP (pancreatic lipase)
- PNLIPRP1 (pancreatic lipase related protein 1)
- PNLIPRP2 (pancreatic lipase related protein 2 (gene/pseudogene))
- PNPLA3 (patatin like domain 3, 1-acylglycerol-3-phosphate O-acyltransferase)
- PNPLA4 (patatin like domain 4, phospholipase and triacylglycerol lipase)
- SLC27A1 (solute carrier family 27 member 1)
